Gene set: AGS
Species: Homo sapiens
Database: Harmonizome dataset COSMIC Cell Line Gene CNV Profiles
Set type: cell line
Association: gene-cell line associations by copy number variation of gene across cell lines
Measurement: copy number variation by microarray

Low copy number (3):
- RABGAP1L (RAB GTPase activating protein 1 like)
- ZNF705G (zinc finger protein 705G)
- DEFA10P (defensin alpha 10, pseudogene)
